piRNA binding
Rattus norvegicus, Gene Ontology annotations

Binding to a piRNA, a Piwi-associated RNA, a 24- to 30-nucleotide RNA derived from repeat or complex DNA sequence elements and processed by a Dicer-independent mechanism.

Identifier: GO:0034584
Synonyms: Piwi-associated RNA binding
Parent terms: is a regulatory RNA binding
Aspect: molecular function
Evidence codes: IBA biological aspect of ancestor; IEA electronic annotation; ISO sequence orthology; ISS sequence or structural similarity

Genes annotated directly (8):
- Cnot7 (CCR4-NOT transcription complex, subunit 7): enables, ISO
- Hnrnpu (heterogeneous nuclear ribonucleoprotein U): enables, ISO
- Mov10l1 (Mov10 like RNA helicase 1): enables, ISO
- Piwil1 (piwi-like RNA-mediated gene silencing 1): enables, IBA; IEA; ISO
- Piwil2 (piwi-like RNA-mediated gene silencing 2): enables, IBA; IEA; ISO
- Piwil4 (piwi-like RNA-mediated gene silencing 4): enables, ISS; IBA; ISO
- Tex19.1 (testis expressed 19.1): enables, ISS
- Tex19.2 (testis expressed gene 19.2): enables, IEA; ISO
